Organism: Gallus gallus
Source: Gene Ontology annotations
Aspect: biological process
Evidence codes: IEA electronic annotation

Genes annotated directly (1):
- AGTR2 (angiotensin II receptor type 2): involved in, IEA

Further genes annotated to more specific terms (8):
PREP, ENPEP, REN, ACE, EDNRB, PRCP, ANPEP, ATP6AP2

GO term: regulation of systemic arterial blood pressure by circulatory renin-angiotensin
The process in which angiotensinogen metabolites in the bloodstream modulate the force with which blood passes through the circulatory system. The process begins when renin is released and cleaves angiotensinogen.
Identifier: GO:0001991
Synonyms: circulatory renin-angiotensin blood pressure regulation; circulatory renin-angiotensin regulation of blood pressure
Parent terms: is a regulation of systemic arterial blood pressure by renin-angiotensin
Child terms with annotated genes: renal response to blood flow involved in circulatory renin-angiotensin regulation of systemic arterial blood pressure (1); regulation of angiotensin levels in blood (7)
